hsa-miR-4726-5p
Homo sapiens, Harmonizome dataset TargetScan Predicted Nonconserved microRNA Targets

Link: http://www.targetscan.org/cgi-bin/targetscan/vert_70/targetscan.cgi?mirg=hsa-miR-4726-5p
Set type: microRNA
Association: target gene-microRNA associations predicted using nonconserved miRNA seed sequences
Measurement: association by computational motif search

Genes (558):
NDUFC2 ALDH3B1 LRRN4CL MARCHF4 DAPP1 ZNF540 KCTD10 ZFYVE21 THOC5 GALR1 ESR2 TF RNF26 HSD3B2 DOCK8 TNR ADRA1A SLC13A4 ZNF177 ADORA3 RCBTB2 BNIP2 TAP1 CD209 HEPACAM
BCL11A WDR6 TMEM132C ZMYM6 THNSL2 ZNF559-ZNF177 HACL2 FAHD1 KIF5C TAPBP GOLGA4 TPM4 ZNF81 PLA2G12B NEU3 GOLGA6L1 TESMIN MUC1 ALKBH7 SLC22A13 DUOX1 RGS9BP ADAMTS15 UNG KREMEN1
RPA1 TLR8 ZFP82 BPIFA1 MAPK14 ARHGDIB BTF3L4 SORD KRTAP4-9 RNASEL PUM1 MAGI1 ZNF862 CREB3L4 DHX38 GOLGA6L6 IDS ZNF365 HIPK4 PHC2 TAFA4 SLC38A5 CCAR2 LTAP1 AFG3L2
MEST TKT SZT2 GPR55 NFKBIA KIF24 PRX GRK6 PKLR RASSF1 AK1 CPSF2 SLC24A1 PGBDF KRTAP4-7 GLRX MAB21L3 YDJC FCRLA ZNF845 RHBDD2 USH1C GRAP RBL1 GALNS
GPR161 KIAA1614 P2RY6 AFDN POLR2A GIPC1 THRB MAN1C1 SOSTDC1 PIDD1 DHRS11 NDUFB4 ADGRF3 TMSB4XP8 STARD9 MAMDC4 UNK ADCY10 TBC1D10B CD300A KCND1 UROC1 AFMID DBN1 MYO15A
FNDC5 GLI3 RND2 SHISA5 VPS8 VAMP3 ZNF701 TSPAN11 FCHSD1 MAPK4 OSBP2 TBC1D9B EIF4H MAPKAPK3 ALDH4A1 PKN3 PCBP4 KATNB1 PKIG PTGES WNT5B IL10RA CLSTN2 HOXB13 JAK3
CLDN4 XPNPEP2 TMSB4X SLC25A12 C19orf25 RHOA HP1BP3 ITGA2 TMEM201 SLC52A3 CISH KRT76 TSPAN18 GABRE TBC1D4 RORC RBM48 SLC25A1 ADGRG2 NAT9 CYGB BGN NOTCH2 MGAT1 LTN1
PLD4 PPCDC RAPGEFL1 NPHP3 KCNMA1 ECHDC3 THTPA TNFRSF12A SNX21 DNAJC14 CCKBR CARINH CASP7 ELMO2 SLC22A17 IMPA1 CISD1 SACK1E RAD51B S1PR2 ZNF497 ZNF25 MDM4 CREB3L1 NECTIN4
PPIL2 SMIM5 LARS2 SNX5 ACADS KIF19 PYCR3 ZFYVE27 TRIM40 EDA SPNS2 GABRA3 DIRAS1 RPP30 CCDC85C DHX35 EPN2 TUB CACNA1E ARRDC1 SCNN1G CD79B ABCF2 MAP2K3 TMEM130
EBF4 HCRT DNAJC11 CHMP4B RUBCN TCTA RFC3 RBBP8NL KCTD15 CHPF SULT1E1 MAPKAPK2 PDPN PLA2G6 PBXIP1 SAMD10 PTPRU DTD1 SYNJ2 UNC13B CBX2 SPATA2 CRYAA ATP2A3 PTPN23
FEZ1 SPATA33 IL25 LMTK3 REN B4GALNT4 FGFR4 EDN2 SNRNP25 RUNX2 SLC23A2 EML3 CTSD PRR18 TIGD5 MROH6 MBD3 LGI3 SLC5A2 TGFB3 VSIR SLC27A4 BRIP1 PFKFB2 UPK3BL1
STPG3 CD3E CLEC18C CEMP1 NDUFAF6 COLEC10 SELENOO BIN3 USP28 UNC5CL RNF157 INF2 RGS7BP CLEC18A CLEC18B HS1BP3 PDYN KCNQ4 GIGYF2 SLC25A22 SYNGR3 KANK2 DCAF15 UQCRQ ATP6V0A1
ZBTB20 RFNG TNFRSF11A GBP6 CKM MAPRE3 NPR1 EIF5AL1 NLRC5 FOXRED1 SNAPC3 COL11A2 ZFYVE28 STUM KCNC4 C10orf71 TBC1D10A LHFPL4 TECPR2 ZNF345 CADM1 ATP11A MATK ZBTB8B CARD10
SFXN5 HMGCL SPIRE2 NF2 CDCA5 NHERF4 UGDH GFRA2 RANGAP1 PFAS STK25 MYLK2 FBXO17 R3HDM4 COL5A3 POLDIP3 KCTD17 PGPEP1 KCNQ1 PTGDR2 EEIG1 FAM131C ACE SPNS1 ATP5PD
SLC38A10 ACOT11 TMEM94 EVC TEDC1 CNNM4 ECM1 PLA2G3 MDK THEM6 KMT5B ZNF70 CNDP2 EMP2 NOS1 FAM180A GGA3 EFNB1 MAPK8IP1 LIMK2 SLC26A1 SYP FLYWCH1 ASF1B RPP14
NFATC4 SH3RF3 CNST RNF7 ZNF276 PAX3 SCFD2 SPPL3 KCNAB2 PGP TPPP3 THSD4 CA5B FBXW8 SUSD6 ALS2 SLC43A2 CSF1 PNPLA3 PTDSS2 GRK2 CAPN13 ABHD17B NPRL3 ATXN1
IL6R ABHD12 ARHGAP4 SYVN1 CYB561A3 CDC42BPA LTBP4 EEF2KMT AKNA HS6ST1 APLP2 DNM2 RBM19 IRF5 PLEC RIT1 CDK5R1 TMEM52 LRRC47 JRKL SNRNP70 LRTOMT COX20 NUMA1 MED15
RGS19 FAM86C1P UNC13D COX19 RASSF4 NRG4 STOML1 ERC1 ISX ADGRE5 XPR1 PXT1 RHOF RPP25 SMYD5 MTG2 WDHD1 NMT1 SLC15A5 HLA-DQA1 POLR2C BCL9L DOK7 PACSIN1 C10orf105
PPFIA4 DNTTIP2 KAT8 ARHGAP28 UBL4B SLAMF6 GATA2 FAM86B1 LHFPL2 BTBD2 TP73 VWA1 HOXC13 NTRK3 BNIP1 THUMPD3 FAXDC2 CD86 UBTF UTP14C ZNF195 USP44 INHBE COLGALT1 PEAR1
USP33 ZNF169 COMT PRKAA1 TCF24 GLDN BICRAL TNMD PLP1 GPX5 BLOC1S2 DGKQ RPH3A FAIM2 DERL3 PODN RNF216 LAMP5 NOTCH1 TRNP1 CRABP2 POLA1 LRRC15 ARFRP1 ATP1B1
SPSB4 SLC5A12 SNAP29 FOXL2 ARHGAP25 AVEN RNF112 SLC6A4 TMEM214 PDLIM1 SEM1 HGF LZTS3 ARMH3 TMTC4 TP53 DOT1L CD300LG MAP3K1 OGFOD3 ARTN ZNF746 SYNPO GATC C17orf75
PNMA8A VPS13B TEX19 CHERP TCP10L FRMD4A STIM1 CDKN2B NT5C1B BEST1 CHD8 NDUFA5 DAZ3 GNPNAT1 DAZ2 ZHX1 PLK3 ZHX3 BCL2L15 C11orf87 TMEM169 MAML3 PHYHD1 DAZ1 HSD3B7
ABCA2 SNX29 PDCD1LG2 TPPP DAZL ING5 PLXNA3 DAZ4
